Organism: Homo sapiens
Source: Enrichr library GO Biological Process 2026
Set type: genes annotated to a Gene Ontology biological process
Resource: http://www.geneontology.org/

Genes (9):
CD46, IL12B, IL23R, PCK1, HLA-DRA, IL23A, TNFSF4, HLA-DRB1, IL12RB1

Gene set: Positive Regulation of Memory T Cell Differentiation (GO:0043382)
